Gene set: scleroderma
Species: Homo sapiens
Database: Harmonizome dataset DISEASES Experimental Gene-Disease Association Evidence Scores
Description: A rheumatic disease and collagen disease that involves the abnormal growth of connective tissue, which supports the skin and internal organs. (Human Disease Ontology, DOID_419)
Set type: disease
Association: gene-disease associations by integrating evidence from experimental studies
Measurement: genetic association by data aggregation from genome-wide association and other genetic association studies

Genes (26):
HLA-DPA1 STAT4 HLA-DQA1 TNPO3 NOTCH4 PSORS1C2 PSORS1C1 TNIP1 MICB MICA TNXB ATF6B ZC3H10 HLA-DQA2 PRRC2A PRRT1 SOX5 HLA-DPB1 CDH7 HLA-DPB2 HSPA1L IRF5 MUC21 GRB10 CD247
WHR1
